Set: vault
Species: Homo sapiens
Database: Harmonizome dataset GeneRIF Biological Term Annotations
Set type: biological term
Association: gene-biological term associations from literature-supported statements describing functions of genes
Measurement: association by literature curation

Genes (8):
- PTEN (phosphatase and tensin homolog)
- PARP4 (poly(ADP-ribose) polymerase family member 4)
- TEP1 (telomerase associated protein 1)
- YPEL4 (yippee like 4)
- VTRNA2-1 (vault RNA 2-1)
- SRC (SRC proto-oncogene, non-receptor tyrosine kinase)
- MVP (major vault protein)
- NSUN2 (NOP2/Sun RNA methyltransferase 2)
